Organism: Danio rerio
Source: ZFIN single-gene phenotypes, by affected structure or process
Aspect: zebrafish anatomy

Genes whose perturbation gives this phenotype (1):
- mapk7 (mitogen-activated protein kinase 7): (decreased thickness) mapk7<syu501/syu501> (AB) ZDB-PUB-230601-34

Phenotype: enteric musculature
Musculature of the gut.
Identifier: ZFA:0001324
Synonyms: gut musculature
Parent terms: is a anatomical entity; is a musculature system; part of gut
